GO term: regulation of chloride transport
Species: Xenopus tropicalis
Database: Gene Ontology annotations
Description: Any process that modulates the frequency, rate or extent of chloride transport.
Identifier: GO:2001225
Parent terms: is a regulation of monoatomic anion transport
Regulates: regulates chloride transport
Aspect: biological process
Evidence codes: ISS sequence or structural similarity

Genes annotated directly (1):
- atp8b1 (ATPase phospholipid transporting 8B1): acts upstream of or within, ISS
